# immunodeficiency 9

Organism: Caenorhabditis elegans
Source: Alliance of Genome Resources disease annotations
Evidence codes: IEA electronic annotation

A T cell deficiency characterized by early onset of recurrent infections due to defective T-cell activation, ectodermal dysplasia, and congenital myopathy that has material basis in homozygous or compound heterozygous mutation in the ORAI1 gene, which encodes a subunit of the plasma membrane calcium channel CRAC, on chromosome 12q24.31.

Associated genes (1):
- orai-1 (Protein orai): implicated via orthology, IEA based on ORAI1 (Hsa)

Identifier: DOID:0111976
Synonyms: CID due to ORAI1 deficiency; combined immunodeficiency due to ORAI1 deficiency; IMD9; immune dysfunction with T-cell inactivation due to calcium entry defect 1
Parent terms: is a autosomal recessive disease; is a T cell deficiency; is a severe combined immunodeficiency
